Therapeutic Target Database, literature-reported target

Drugs by highest clinical status
Investigative: PMID18986805C9b (inhibitor)

Function: Ciliary transition zone, extracellular exosome, intracellular membrane-bounded organelle, nucleoplasm, nucleus, cyclin-dependent protein serine/threonine kinase activity, protein phosphorylation, regulation of cilium assembly.
EC number: EC 2.7.11.22
Class: Kinase
Synonyms: Serine/threonine-protein kinase KKIALRE; Protein kinase p42 KKIALRE
Gene: CDKL1
Target: Cyclin-dependent kinase-like 1 (CDKL1)
